GO term: inositol-1,3,4-trisphosphate 1-phosphatase activity
Species: Schizosaccharomyces pombe
Database: Gene Ontology annotations
Description: Catalysis of the reaction: D-myo-inositol 1,3,4-trisphosphate + H2O = myo-inositol 3,4-bisphosphate + phosphate.
Identifier: GO:0052829
Parent terms: is a inositol trisphosphate phosphatase activity
Aspect: molecular function
Evidence codes: IDA direct assay

Genes annotated directly (1):
- tol1 (3'(2'),5'-bisphosphate nucleotidase/inositol-1,4-bisphosphate 1-phosphatase): enables, IDA PMID:10850973
